Set: RRP1B
Species: Homo sapiens
Database: Enrichr library huMAP
Set type: proteins that physically interact with the named protein or belong to its complex
Resource: http://proteincomplexes.org/

Genes (13):
- DDX24 (DEAD-box helicase 24)
- RPL7L1 (ribosomal protein L7 like 1)
- NOP16 (NOP16 nucleolar protein)
- GNL3 (G protein nucleolar 3)
- LYAR (Ly1 antibody reactive)
- EBNA1BP2 (EBNA1 binding protein 2)
- RBM28 (RNA binding motif protein 28)
- GTPBP4 (GTP binding protein 4)
- FTSJ3 (FtsJ RNA 2'-O-methyltransferase 3)
- DDX21 (DExD-box helicase 21)
- MYBBP1A (MYB binding protein 1a)
- DHX30 (DExH-box helicase 30)
- DDX27 (DEAD-box helicase 27)
